Organism: Homo sapiens
Source: Orphanet rare diseases and associated genes

Associated genes (3):
- GDF6 (growth differentiation factor 6): disease-causing germline mutation(s), PMID:18425797
- MEOX1 (mesenchyme homeobox 1): disease-causing germline mutation(s), PMID:23290072
- GDF3 (growth differentiation factor 3): disease-causing germline mutation(s), PMID:19864492

Disease: Isolated Klippel-Feil syndrome
Klippel-Feil Syndrome is characterised by improper segmentation of cervical segments resulting in congenitally fused cervical vertebrae.
Identifier: ORPHA:2345
Parent terms: is a Syndromic anorectal malformation; is a Dysostosis with predominant vertebral and costal involvement
